Micro L1-6 TYROBP CD74 - Brain
Homo sapiens, Enrichr library HuBMAP ASCTplusB augmented 2022

Set type: marker genes of a cell type
Resource: https://hubmapconsortium.github.io/ccf-asct-reporter/

Genes (102):
IPCEF1 LPAR5 CD300A GGTA1P NCKAP1L EVI2A ABI3 CCR1 PLEK MRO CD74 DOCK2 TMIGD3 IRAG2 SPI1 LILRA4 GIMAP4 ACSM5 SIGLEC8 GIMAP5 FOLR2 HLA-DRB1 TREM2 MS4A7 KBTBD12
GIMAP6 LCP2 CD53 HPGDS C3AR1 PIK3R5 C3 ALOX5AP MPEG1 LAPTM5 TLR7 FPR1 MS4A14 LILRB4 FGL2 RNASE6 LILRB2 HCK TYROBP CYBB C1QA SELPLG CCR5 TMEM273 C1QB
GPR34 ITGAM GIMAP8 BTK HLA-DRA FCGR1BP SASH3 MS4A4A ITGAX AIF1 ADORA3 PARVG MRC1 CYTH4 AOAH HAVCR2 CYTIP RGS1 HCLS1 APBB1IP P2RY13 C1QC LILRA1 BIN2 CSF1R
FYB1 IRF8 ITGB2 CLEC9A P2RY12 FCGR3A VSIG4 WDFY4 TFEC CX3CR1 NCF4 SIGLEC9 ATP8B4 OLR1 CD86 FGD2 SLA GIMAP7 TAGAP MNDA HLA-DMB FCGR1A SLCO2B1 SAMSN1 BLNK
RGS18 LY86
